Disease: Beta thalassemia intermedia
Species: Homo sapiens
Database: DisGeNET, all sources
UMLS: C0472767
Class: Disease or Syndrome

Score 0.3 or more (1):
HBB

Score 0.1 to 0.3 (2):
HBA1, HBA2

Score below 0.1, mostly text-mined (34):
- HBG2 (hemoglobin subunit gamma 2)
- HAMP (hepcidin antimicrobial peptide)
- HBG1 (hemoglobin subunit gamma 1)
- TMPRSS6 (transmembrane serine protease 6)
- CD59 (CD59 molecule (CD59 blood group))
- COX8A (cytochrome c oxidase subunit 8A)
- CTAA1 (cataract, anterior polar 1)
- F5 (coagulation factor V)
- FLT1 (fms related receptor tyrosine kinase 1)
- GAPDH (glyceraldehyde-3-phosphate dehydrogenase)
- GATA1 (GATA binding protein 1)
- HBD (hemoglobin subunit delta)
- LNPEP (leucyl and cystinyl aminopeptidase)
- MPP1 (MAGUK p55 scaffold protein 1)
- MYB (MYB proto-oncogene, transcription factor)
- PRDX1 (peroxiredoxin 1)
- SERPINB6 (serpin family B member 6)
- PRRX1 (paired related homeobox 1)
- SLC4A1 (solute carrier family 4 member 1 (Diego blood group))
- TFR2 (transferrin receptor 2)
- TFRC (transferrin receptor)
- KLF10 (KLF transcription factor 10)
- HACD1 (3-hydroxyacyl-CoA dehydratase 1)
- KEAP1 (kelch like ECH associated protein 1)
- SLC12A6 (solute carrier family 12 member 6)
- CAP1 (cyclase associated actin cytoskeleton regulatory protein 1)
- SORBS1 (sorbin and SH3 domain containing 1)
- HBS1L (HBS1 like translational GTPase)
- BRD4 (bromodomain containing 4)
- EIF2AK1 (eukaryotic translation initiation factor 2 alpha kinase 1)
- AHSP (alpha hemoglobin stabilizing protein)
- UGT1A1 (UDP glucuronosyltransferase family 1 member A1)
- HBB-3'HS1
- HBB-HS-111
